metal resistance: decreased (arsenic(3+))
Saccharomyces cerevisiae S288C, Saccharomyces Genome Database phenotype annotations

Parent terms: is a metal resistance: decreased

Genes whose perturbation gives this phenotype (4):
- ITT1 (RBR-type E3 ubiquitin transferase): null, classical genetics PMID:30231023
- PTC1 (type 2C protein phosphatase PTC1): null, classical genetics PMID:29846136
- RPS1A (40S ribosomal protein eS1 RPS1A): null, classical genetics PMID:30231023
- URE2 (glutathione peroxidase): null, classical genetics PMID:30231023
